Organism: Homo sapiens
Source: Enrichr library DepMap CRISPR GeneDependency CellLines 2023
Set type: genes whose CRISPR knockout reduces the fitness of a cancer cell line
Resource: https://depmap.org/

Genes (534):
ABRAXAS1, ADARB1, ADAT2, ADAT3, ADIPOR1, AIFM1, AK2, ALG10B, ALG5, ALX3, AMY2A, ANKRD11, ANKRD17, ANKRD49, ANO1, ANP32B, APEH, APOOL, AQP7, ARHGAP11A, ARHGEF7, ARID4B, ARID5A, ARL1, ASCC3,
ASNS, ATG2A, ATP23, ATP5MC1, ATP5PO, ATP6V0E1, ATRX, ATXN10, AUP1, B3GNT2, B4GALT3, BAZ1B, BET1, BRAT1, BRD7, BRMS1, BSCL2, BTAF1, C11orf86, C17orf58, C1D, C1QBP, C2orf76, C3orf38, CA5A,
CACNG6, CAMLG, CAND1, CAPRIN1, CARM1, CCDC137, CCDC51, CCDC87, CCNC, CCP110, CD2BP2, CDC25B, CDC42EP2, CDK5RAP3, CDK6, CEBPD, CEP97, CEPT1, CERS2, CFAP410, CIMIP2A, CIT, CKAP2L, CMIP, CNIH2,
CNN2, CNOT2, CNOT7, CNOT9, COA7, COG2, COG6, COG7, COP1, COQ2, COX11, COX19, COX5B, COXFA4L2, CPOX, CRIPT, CRYGD, CRYZL1, CTC1, CTDNEP1, CTTN, CUL2, CWH43, CXCL1, CXCL2,
CXXC1, CYB5B, CYFIP1, DAXX, DCAF6, DDX1, DDX19A, DEFB108B, DET1, DHCR7, DIAPH3, DLST, DNAJA1, DNAJB6, DNAJC19, DNAJC28, DNLZ, DPH1, DPM1, DPM2, DPY30, DRAP1, DRG1, DROSHA, DUXA,
DYNC1LI2, E2F3, EAF1, EDF1, EEF1A1, EFR3A, EGFR, EHBP1L1, EIF1AY, EIF3L, EIF4E2, EIPR1, EMC1, EMC2, EMC4, ENDOG, ENO1, ENTR1, ERGIC2, ESCO2, EXOC2, EXOC8, FAAH, FADD, FAF2,
FAM25A, FAM89B, FAR2, FCGR1A, FCHO2, FERMT3, FGF19, FGFR1OP2, FKBPL, FOSL1, FOXK1, FTCD, GAB1, GART, GET1, GET4, GGT1, GIGYF2, GNB1, GOLT1B, GOT2, GPAT2, GPBP1L1, GPI, GPR137,
GRAP, GRK2, GTSE1, H2AC7, H2AC8, H2BC14, H2BC26, H3-4, H3C11, H3C4, H4C1, HAO2, HAPSTR1, HECTD1, HENMT1, HEXIM1, HNRNPF, HNRNPH3, HOXC10, HSD3B1, HSF2, HSPA13, HSPA14, HUS1, ICE2,
IER3IP1, IFNA5, IFT57, IGF1R, IGLON5, IKBKG, IL36G, IL36R, ILK, IMMP1L, IMMT, INS, INTS10, INTS13, INTS14, INTS15, INTS4, IRF2, ITGA3, ITGB1, ITSN1, JUNB, KAT2A, KATNB1, KCNA2,
KCNK7, KDM8, KIF14, KLF16, KRT8, KRTAP10-9, KRTAP17-1, KRTAP19-7, KRTAP5-1, KRTAP5-3, LAGE3, LAMTOR4, LARP7, LARS2, LCE1F, LCE2C, LCE3A, LCMT1, LEMD3, LENG8, LIN9, LLPH, MAEA, MAP3K11, MAP3K7,
MAP4K2, MARK2, MBTPS2, MCMBP, MED10, MED19, MED24, MED7, MEMO1, METTL1, METTL15, METTL17, MICOS10, MIMS1, MIOS, MMGT1, MPRIP, MRE11, MRPL1, MRPL12, MRPL14, MRPL18, MRPL19, MRPL23, MRPL3,
MRPL54, MRPS18B, MRPS27, MRPS6, MUC20, MYBL2, NAA38, NACA2, NASP, NCKAP1, NDE1, NDUFB1, NDUFB6, NDUFV1, NFKBIE, NIPBL, NME2, NPEPPS, NPM1, NRBF2, NRDC, NSFL1C, NSMCE1, NSMCE2, NSMCE4A,
NUP35, ODR4, OLIG1, ORC2, ORC3, PACS1, PAPOLA, PC, PCNP, PCNT, PCNX3, PDCL3, PDPR, PFDN4, PIK3CA, PIK3R4, PITRM1, PKN2, PLAAT5, PLEKHM1, PMM2, PNISR, PNKP, POLR1D, POLR1G,
POLR2M, POT1, PPDPFL, PPME1, PPP2R2A, PRKRIP1, PRPF39, PSME3, PSTK, PTK2, PTMS, PTP4A1, PTPN1, QRSL1, RAB10, RAB11A, RAB14, RAB35, RAB5C, RAB6A, RAB7A, RABGEF1, RABIF, RANBP1, RASGRP2,
RBIS, RBM10, RBM12, RBM18, RCOR2, RELA, RFC1, RGP1, RGS13, RHOA, RICTOR, RMND5A, RNASEH2C, RNASEK, RNF168, RNF31, RNF40, RPIA, RPL13A, RPL15, RPL21, RPL23A, RPL35A, RPL36A, RPL6,
RPL7L1, RPP25L, RPRD1B, RPS10, RPS2, RPSA, RRAGA, RRAGC, RRN3, RRP36, RSPH9, RTRAF, SAMD4B, SCAF1, SCG5, SCYL1, SELENOW, SEPHS2, SFTPA1, SHC1, SHLD1, SHLD2, SINHCAF, SKIC2, SLC16A4,
SLC22A10, SLC22A15, SLC25A1, SLC25A26, SLC25A45, SLC25A5, SLC2A1, SLC35A2, SLC39A10, SLC3A2, SLC4A7, SLC5A3, SLMAP, SMG1, SMIM3, SMPD4, SMURF2, SNAP29, SNRPD3, SOCS3, SOX9, SPAG9, SPIDR, SPNS1, SPRR1B,
SREBF1, SSBP3, ST3GAL6, STAG2, STAMBP, STARD7, STN1, STT3A, STX4, STXBP3, SUMO2, TACC3, TADA2A, TADA3, TAF1D, TAFAZZIN, TBC1D10C, TBC1D28, TECR, TEN1, TEPSIN, TESMIN, TFAP4, TGFBRAP1, THAP5,
TIGD3, TIMM8A, TIPARP, TM2D1, TMEM165, TMEM167A, TMEM41B, TMEM50B, TNFAIP3, TOR2A, TP63, TPRKB, TRMT10C, TRMT6, TRMT61A, TRNAU1AP, TSEN34, TSLIG3B, TSR3, TTC9C, TUBB4B, TWNK, TXNRD1, UBA5, UBA6,
UBC, UBE2G2, UBE2H, UBE2T, UBE2V1, UBE2V2, UBE3D, UFC1, UFM1, UGCG, UGP2, UNC45A, UNC50, UQCC3, UQCR11, USE1, USF1, USP18, USP30, VDAC2, VEZT, VMA21, VPS16, VPS26A, VPS29,
VPS36, VPS37C, VPS45, VPS4B, VPS52, VPS53, VPS54, VTI1B, WAC, WARS2, WDR26, WDR36, WDR48, WDR70, WDR73, WWTR1, YAP1, YBEY, YEATS2, YIF1A, YTHDF2, YWHAZ, ZBTB12, ZFC3H1, ZFP36L1,
ZFP69, ZNF217, ZNF486, ZNF658, ZNF730, ZNF736, ZNF91, ZNHIT1, ZRANB2

Set: JHU-011
